GO term: 4-aminobutyrate transaminase complex
Species: Homo sapiens
Database: Gene Ontology annotations
Description: A homodimeric protein complex that possesses 4-aminobutyrate transaminase activity.
Identifier: GO:0032144
Synonyms: ABAT complex; GABA transaminase complex; GABA-T complex
Parent terms: is a intracellular protein-containing complex; is a transferase complex
Aspect: cellular component
Evidence codes: IDA direct assay

Genes annotated directly (1):
- ABAT (4-aminobutyrate aminotransferase): part of, IDA PMID:15528998
